Adenocarcinoma in situ
Homo sapiens, Enrichr library Jensen DISEASES

Set type: genes associated with a disease
Resource: http://diseases.jensenlab.org/

Genes (12):
INSM1, CDKN2A, ALK, HRAS, CEACAM5, SOX14, KRT7, ASPH, NYNRIN, MAPK8IP1, GGN, KRAS
